microRNA set: corpus callosum development (GO:0022038)
Species: Mus musculus
Database: miEAA, GO Annotations indirect mature

microRNAs (67):
- mmu-miR-466b-3p
- mmu-miR-3064-5p
- mmu-miR-301b-3p
- mmu-miR-717
- mmu-miR-3085-3p
- mmu-let-7b-5p
- mmu-miR-882
- mmu-miR-149-5p
- mmu-miR-495-3p
- mmu-miR-3097-3p
- mmu-miR-24-3p
- mmu-miR-30d-5p
- mmu-miR-452-3p
- mmu-miR-760-3p
- mmu-miR-466p-3p
- mmu-miR-136-5p
- mmu-miR-544-5p
- mmu-miR-471-3p
- mmu-miR-466o-3p
- mmu-miR-340-5p
- mmu-miR-466d-3p
- mmu-miR-34b-5p
- mmu-miR-1b-5p
- mmu-miR-9-5p
- mmu-miR-20a-5p
- mmu-miR-223-3p
- mmu-miR-1192
- mmu-miR-466e-3p
- mmu-miR-674-5p
- mmu-miR-185-5p
- mmu-miR-3065-5p
- mmu-miR-30a-5p
- mmu-miR-3473a
- mmu-miR-1199-5p
- mmu-miR-335-3p
- mmu-miR-30b-5p
- mmu-miR-3059-5p
- mmu-miR-467g
- mmu-miR-326-3p
- mmu-miR-384-5p
- mmu-miR-181a-5p
- mmu-miR-377-3p
- mmu-miR-509-5p
- mmu-miR-5123
- mmu-miR-425-5p
- mmu-miR-30e-5p
- mmu-miR-30c-5p
- mmu-miR-15a-5p
- mmu-miR-19b-3p
- mmu-miR-297b-3p
- mmu-miR-3073a-5p
- mmu-miR-466c-3p
- mmu-miR-324-3p
- mmu-miR-466m-3p
- mmu-miR-17-5p
- mmu-miR-342-3p
- mmu-miR-330-5p
- mmu-miR-709
- mmu-miR-124-3p
- mmu-miR-488-3p
- mmu-miR-339-5p
- mmu-miR-343
- mmu-miR-3473d
- mmu-miR-1894-3p
- mmu-miR-466a-3p
- mmu-miR-26a-5p
- mmu-miR-204-5p
